peptidyl-L-cysteine S-palmitoylation
Homo sapiens, Harmonizome dataset GO Biological Process Annotations 2025

The covalent attachment of a palmitoyl group to a sulfur (S) atom within a cysteine residue to form peptidyl-S-palmitoyl-L-cysteine. (Gene Ontology, GO_0018230)

Link: http://amigo.geneontology.org/amigo/term/GO:0018230
Set type: biological process
Association: gene-biological process associations from curated gene annotations
Measurement: association by literature curation

Genes (15):
- CLIP3 (CAP-Gly domain containing linker protein 3)
- GOLGA7 (golgin A7)
- ZDHHC11 (zDHHC palmitoyltransferase 11)
- ZDHHC12 (zDHHC palmitoyltransferase 12)
- ZDHHC14 (zDHHC palmitoyltransferase 14)
- ZDHHC15 (zDHHC palmitoyltransferase 15)
- ZDHHC18 (zDHHC palmitoyltransferase 18)
- ZDHHC19 (zDHHC palmitoyltransferase 19)
- ZDHHC2 (zDHHC palmitoyltransferase 2)
- ZDHHC20 (zDHHC palmitoyltransferase 20)
- ZDHHC21 (zDHHC palmitoyltransferase 21)
- ZDHHC3 (zDHHC palmitoyltransferase 3)
- ZDHHC7 (zDHHC palmitoyltransferase 7)
- ZDHHC8 (zDHHC palmitoyltransferase 8)
- ZDHHC9 (zDHHC palmitoyltransferase 9)
